# hard palate cancer

Organism: Homo sapiens
Source: Harmonizome dataset DISEASES Text-mining Gene-Disease Association Evidence Scores
Set type: disease
Association: gene-disease associations from automated text-mining of biomedical literature
Measurement: association by text-mining

Genes (127):
TMEM54, EPGN, SHOX2, SMCP, BARX1, NANS, DNAJC14, FGF10, TBX22, KRT4, PSPC1, KRT14, NOTCH1, SPRY2, FGF16, GLYATL1, NACA, MSX1, SPRR1B, BMP2, SOSTDC1, SLC17A8, GPLD1, KRT2, SPRR3,
KRT16, FANCL, ZBTB20, KCNIP4, SHH, SEMA7A, CA5A, FGF6, MLANA, CKS2, SPRY4, NCOA1, DLL3, ARHGEF7, CA1, SCYL1, BMP5, CTNNBIP1, MEOX2, FGF20, FLNA, MCM5, RUNX2, CDSN, CALCA,
MKI67, CA14, NPR3, ETV5, CA13, DOCK8, GMNN, KRT5, RGN, KRT3, PRTN3, SLC17A6, FGF7, BLOC1S6, PTCH1, NAA10, PAX9, SPRY1, CD37, PLAG1, FGF9, CA6, GFER, ASPH, PVALB,
IVL, CA12, CA7, CA5B, BMP4, SLC17A7, CD6, CXCL14, SHOX, FLG, GYPA, TP53, RPTOR, KLK7, BMPR1A, SP7, NPS, KRT10, MMD, NPPC, PCNA, CA3, MCM2, LORICRIN, CA8,
PHYH, CALCR, CYLD, TAC1, FGFR1, IHH, PRSS21, FGF8, FGFR4, GLI3, ARHGEF1, FST, LATS1, FLI1, GLI2, SPG7, KRT20, CD44, SFRP1, SERPINB3, MCM7, FUT2, CD34, MUC4, HLA-DMA,
IARS1, DNAH8
